Organism: Homo sapiens
Source: ChEA3 tissue library, urinary
Content: genes co-expressed with the factor in samples of this tissue

Co-expressed genes (300):
CELF5, PCNX2, INTS6, ZNF333, GDPGP1, SULT1A1, RREB1, USP31, ZNF652, ADRB1, ADNP, HLA-DQA1, BAG4, ALG14, GPR35, ZNF321P, PPM1N, ZNF440, POLR2J2, BROX, RPS2P45, ZNF284, MTHFD2P1, ZNF737, GPATCH2,
ZNF562, CCSER1, TTC39C, ARFGEF3, SLX4IP, LCOR, IKZF2, PPARGC1B, DDI2, EFR3B, LRRC37A, ZNF493, HMGN1P14, RNASEH2B, AC008686.1, RP11-124L9.1, GAPDHP61, FSIP2, CDC42EP3P1, RABGAP1L, ACOXL, TRAK1, RHD, STK31, CYP4F12,
AP004290.1, ZNF439, REL, TBX3, ZNF91, ACSBG1, BNIP3P24, SCRG1, ZNF688, PGBD4, ZNF626, RP11-507K12.1, DCUN1D3, ABC7-42418200C9.1, RP11-43P5.1, TRIM38, SLC30A7, GSTO2, RP11-350G24.2, CYP19A1, ZNF100, SPDYE16, ARID1B, LIMD1, LMO3,
ZNF551, CDKL1, FER1L4, CDC42SE1, RPGRIP1, EMP2, GS1-165B14.2, FGF18, FRK, POU5F2, ANKMY1, TMC7, DCLRE1C, GDAP2, CRACR2A, CRIPTOP5, SYCP3, RPS3AP46, SNX31, MMACHC, BRAF, TANC2, ZNF708, DGKH, RP11-93O17.2,
BCDIN3D, EPPK1, SIDT1, ZNF320, IPO5P1, RP11-1023L17.2, SZT2, SLC26A5, ELAVL3, FAM76A, SRCIN1, GPR85, ACP6, ZNF552, DR1, RP11-533K9.3, ZNF682, PCDHB1, NPAP1, SAMD12, VPS13B, APOL4, BNIP3P8, RP5-1049G16.4, B4GALNT2,
OMG, MYOG, SLC25A48, CYP4Z2P, TSHZ2, SHISA9, ZNF736, CCDC162P, ZKSCAN1, PPP1R26P1, SCUBE1, PAICSP6, MAST4, DHRS2, OPRK1, SFT2D2, KARS1P1, DDHD1, ATP8B1, UBN2, TIGD1, RP11-123C21.2, SMG1, CYP3A5, TMEM154,
PHLPP1, PSMD10P1, GS1-124K5.2, SPATA31G1, ZNF587B, SPDYE3, ZNF528, RP11-823P9.3, BRI3BPP1, ERVW-1, CELF4, KRTAP5-4, SGPL1, FOXK1, AC006539.3, AC026248.1, CPEB1, DLEU1, DNAJB5P1, RP11-255H23.2, SPDYE10, TYRO3P, SERINC5, ZNF277, ZNF586,
YRDCP1, PKNOX2, KMT2D, TET3, SDR42E1, TBR1, ZNF43, AVL9, FRY, MYO3B, ARHGAP32, SPDYE8, UBTFL9, RP11-1023L17.1, OR5P2, ZNF808, XKR6, OTUD7B, RSKR, ZNF611, RP11-22B10.3, RP11-124L9.2, ZNF600, NOPCHAP1, AICDA,
FAM110D, CENPUP2, ADGB, SORL1, RNF169, IQANK1, CYCSP35, AC004980.7, INTU, PDE10A, KRTAP5-7, CMYA5, ZNF506, ZNF486, SH3TC2, ACTR3C, PPIL6, WDR74, ZNF93, AC003989.4, FGF8, ZNF836, CNDP1, MIR9-1HG, RP11-473P24.2,
TOX4, RP1-315G1.1, ATF7IP2, FAM241A, EFCAB3, BNIP3P25, RP11-494M8.1, KYNU, HECA, MARK3P1, ABRA, RWDD4P1, NEDD4, CTD-2192J16.20, PLCD3, ZNF480, BCAS3, ZNF638, ADAM32, LPA, PTK6, SLC22A9, AHR, KMT2C, ZNF846,
TTC6, PLEKHM1P1, ZNF264, ZNF799, PRDM7, BNIP3P39, VPS13D, RNPS1P1, PGAP1, MSX1, MR1, AAK1, KIAA1328, ATP9B, ADAD1P2, CACNA1D, ZNF107, RP11-420K14.6, ALOX12P2, LCLAT1, DIP2C-AS1, RP11-188C12.2, ELK4, NADSYN1, ST3GAL5,
BRWD1P3, RASEF, JMJD7-PLA2G4B, BNIP3P10, FNTA, VRK3, AC009060.1, ZNF354B, DENND2D, RP1-76C18.1, ZC3H11D, KLF8, DDX18P5, KRABD5, RP11-556O9.4, PIK3C2B, RNF113B, SLC35E2A, HECTD2, LRRN3, NRBF2P5, PCDHB13, ASTN2, BNIP3P42, SMG1P1

Transcription factor: ZNF66 (zinc finger protein 66)
